Disease: heart valve disease
Species: Mus musculus
Database: Rat Genome Database disease ontology annotations
Description: A heart disease involving one or more of the four valves of the heart (the aortic and mitral valves on the left and the pulmonary and tricuspid valves on the right).
Identifier: DOID:4079
Synonyms: heart valve diseases; Valvular Heart Disease; Valvular Heart Diseases
Parent terms: is a heart disease
Child terms with annotated genes: tricuspid valve disease (27); rheumatic heart disease (24); pulmonary valve disease (131); mitral valve disease (65); aortic valve disease (345); Heart Valve Prolapse (38); Pulmonary Atresia (25); Cardiac Valvular Dysplasia (3)
Further genes annotated only to more specific terms: 513
Evidence codes: EXP inferred from experiment; IAGP association of genotype and phenotype; ISO sequence orthology

Genes annotated directly (34):
- Adamtsl2 (ADAMTS-like 2): ISO from CTD PMID:18677313
- Ly86 (lymphocyte antigen 86): ISO from CTD PMID:21335463
- Casp3 (caspase 3): ISO from CTD PMID:21335463
- Jak2 (Janus kinase 2): ISO from CTD PMID:21335463
- Pycard (PYD and CARD domain containing): ISO from CTD PMID:21335463
- Col18a1 (collagen, type XVIII, alpha 1): ISO from CTD PMID:21335463
- Ace (angiotensin I converting enzyme): susceptibility, ISO PMID:12578328
- Pcdha8 (protocadherin alpha 8): ISO from CTD PMID:28530678
- Tnf (tumor necrosis factor): IAGP from MouseDO
- Lcn2 (lipocalin 2): ISO from CTD PMID:21335463
- Lsp1 (lymphocyte specific 1): ISO from CTD PMID:21335463
- Il18 (interleukin 18): ISO from CTD PMID:21335463
- Spp1 (secreted phosphoprotein 1): ISO from CTD PMID:21335463
- Fgfr1 (fibroblast growth factor receptor 1): ISO from CTD PMID:30008375
- Bglap (bone gamma carboxyglutamate protein): ISO from CTD PMID:21335463
- Adamts19 (ADAM metallopeptidase with thrombospondin type 1 motif 19): ISO from CTD PMID:31844321
- Fcgr1 (Fc receptor, IgG, high affinity I): ISO from CTD PMID:21335463
- Notch1 (notch 1): ISO from CTD PMID:22110751
- Lrp5 (low density lipoprotein receptor-related protein 5): ISO PMID:16631011
- Htr2b (5-hydroxytryptamine (serotonin) receptor 2B): ISO from CTD PMID:10617681 | treatment, ISO PMID:19346455
- Mmp9 (matrix metallopeptidase 9): ISO PMID:24093773
- Galnt1 (polypeptide N-acetylgalactosaminyltransferase 1): IAGP from MouseDO
- Ccl2 (C-C motif chemokine ligand 2): ISO from CTD PMID:21335463
- Ptpn6 (protein tyrosine phosphatase, non-receptor type 6): ISO from CTD PMID:21335463
- Spn (sialophorin): ISO from CTD PMID:21335463
- Ripk3 (receptor-interacting serine-threonine kinase 3): ISO from CTD PMID:21335463
- Itgb2 (integrin beta 2): ISO from CTD PMID:21335463
- Timp1 (tissue inhibitor of metalloproteinase 1): ISO from CTD PMID:21335463
- Il1b (interleukin 1 beta): ISO from CTD PMID:21335463
- Ccl6 (C-C motif chemokine ligand 6): EXP from CTD PMID:21335463
- C6 (complement component 6): ISO from CTD PMID:21335463
- Col1a1 (collagen, type I, alpha 1): ISO from CTD PMID:21335463
- Mmp2 (matrix metallopeptidase 2): ISO PMID:24093773
- Col1a2 (collagen, type I, alpha 2): ISO from CTD PMID:15077201; ISO PMID:15077201; ISO PMID:16816023
